# nephronophthisis 7

Organism: Homo sapiens
Source: GenCC gene-disease validity submissions

Genes (1):
- GLIS2 (GLIS family zinc finger 2): limited (autosomal recessive, Ambry Genetics); moderate (autosomal recessive, ClinGen) PMID:17618285 PMID:23559409; strong (autosomal recessive, Labcorp Genetics (formerly Invitae)) PMID:17618285; strong (autosomal recessive, G2P) PMID:17618285; 1 more

Identifier: MONDO:0012680
